Structure: adult epidermis
Species: Drosophila melanogaster
Database: Alliance of Genome Resources curated wild-type expression
Description: Epidermis of the adult.
Identifier: FBbt:00005401
Parent terms: is a epidermis; is a ventral ectoderm derivative; part of adult integumentary system

Genes expressed here (3):
- Desi (Desiccate): (adult stage, in situ reporter) PMID:26610608
- vvl (ventral veins lacking): (adult stage, immunohistochemistry) PMID:20457811
- rk (rickets): (adult stage A1, in situ reporter) PMID:22209908
